Organism: Drosophila melanogaster
Source: FlyBase phenotype annotations (phenotypic class, or the anatomical structure affected)

Genes whose perturbation gives this phenotype (2):
- eys (eyes shut): eys<2649> (heat sensitive) PMID:18297055
- ttk (tramtrack): ttk<S070207> (embryonic stage) PMID:12019237

Phenotype: scolopale rod
Cylindrical structure that surrounds the dendrites of the scolopidial neuron. The scolopale rod is often irregular and fenestrated, with desmosome-like junctions present laterally between the rod and the dendrites.
Identifier: FBbt:00005762
Parent terms: is a cell component; part of scolopidium
